Organism: Homo sapiens
Source: HGNC gene groups

Members (4):
LYSMD4, LYSMD3, LYSMD2, LYSMD1

Gene group: LysM domain containing (LYSMD)
References: PMID:29496999.
Identifier: HGNC group 2328
